# Spondylo-Megaepiphyseal-Metaphyseal Dysplasia

Organism: Rattus norvegicus
Source: Rat Genome Database disease ontology annotations
Evidence codes: ISO sequence orthology

Spondylo-megaepiphyseal-metaphyseal dysplasia is a rare autosomal recessive skeletal dysplasia characterized by disproportionate short stature with a short and stiff neck and trunk; relatively long limbs that may show flexion contractures of the distal joints; delayed and impaired ossification of the vertebral bodies and the presence of large epiphyseal ossification centers and wide growth plates in the long tubular bones; and numerous pseudoepiphyses of the short tubular bones in hands and feet. Spondylo-megaepiphyseal-metaphyseal dysplasia is caused by homozygous inactivating mutations in the NKX3-2 gene on chromosome 4p15. (OMIM)

Genes annotated directly (1):
- Nkx3-2 (NK3 homeobox 2): ISO from CTD; ISO from OMIM; ISO from ClinVar PMID:25741868

Identifier: DOID:9008170
Synonyms: NKX3-2-RELATED CONDITION; SMMD
Parent terms: is a osteochondrodysplasia
